oral mucosa leukoplakia
Rattus norvegicus, Rat Genome Database disease ontology annotations

A mouth disease that is characterized by a white patch or plaque that develops in the oral cavity and is strongly associated with smoking.

Identifier: DOID:9655
Synonyms: Keratosis, Oral; mouth mucous membrane leukoplakia; Oral Leukokeratoses; Oral Leukokeratosis; Oral Leukoplakia; Oral Leukoplakias
Parent terms: is a mouth disease; is a Leukoplakia; is a Mouth Neoplasms
Evidence codes: IEP expression pattern; IMP mutant phenotype; ISO sequence orthology

Genes annotated directly (18):
- Atm (ATM serine/threonine kinase): ISO PMID:18288488 | severity, ISO PMID:29928356
- Axin2 (axin 2): disease progression, ISO PMID:28939076
- Bcl2 (BCL2, apoptosis regulator): IEP PMID:12167434
- Cdkn1a (cyclin-dependent kinase inhibitor 1A): ISO PMID:10873097 | susceptibility, ISO PMID:10873097
- Dkc1 (dyskerin pseudouridine synthase 1): ISO from ClinVar
- Ercc2 (ERCC excision repair 2, TFIIH core complex helicase subunit): susceptibility, ISO PMID:17290401
- Gstm1 (glutathione S-transferase mu 1): ISO PMID:18507060
- Gstt1 (glutathione S-transferase theta 1): ISO PMID:18507060
- H2ax (H2A.X variant histone): disease progression, ISO PMID:29928356
- Nat2 (N-acetyltransferase 2): susceptibility, ISO PMID:17290401
- Pot1 (protection of telomeres 1): ISO from ClinVar PMID:25741868
- Ptgs2 (prostaglandin-endoperoxide synthase 2): ISO from CTD PMID:18202791
- Sdha (succinate dehydrogenase complex flavoprotein subunit A): ISO from ClinVar PMID:20484225
- Snai1 (snail family transcriptional repressor 1): disease progression, ISO PMID:28939076
- Tinf2 (TERF1 interacting nuclear factor 2): ISO from ClinVar PMID:18252230
- Tp53 (tumor protein p53): IEP PMID:12167434; IMP PMID:12167434; ISO PMID:23776093
- Xrcc1 (X-ray repair cross complementing 1): susceptibility, ISO PMID:17290401
- Zcchc8 (zinc finger CCHC-type containing 8): ISO from ClinVar PMID:25741868
